enoyl-CoA hydratase activity
Homo sapiens, Harmonizome dataset GO Molecular Function Annotations 2025

Catalysis of the reaction: (3S)-3-hydroxyacyl-CoA = trans-2-enoyl-CoA + H2O. (Gene Ontology, GO_0004300)

Link: http://amigo.geneontology.org/amigo/term/GO:0004300
Set type: molecular function
Association: gene-molecular function associations from curated gene annotations
Measurement: association by literature curation

Genes (12):
AUH, ECHDC3, ECHS1, EHHADH, HACD1, HACD2, HACD3, HACD4, HADHA, HADHB, HSD17B4, HTD2
